Transcription factor: METTL14 (methyltransferase 14, N6-adenosine-methyltransferase non-catalytic subunit)
Organism: Homo sapiens
Source: TFLink, small- and large-scale evidence

Targets (118):
- BHLHA15 (basic helix-loop-helix family member a15)
- TRIM38 (tripartite motif containing 38)
- SQSTM1 (sequestosome 1)
- STAU2 (staufen double-stranded RNA binding protein 2)
- CPLANE1 (ciliogenesis and planar polarity effector complex subunit 1)
- ATM (ATM serine/threonine kinase)
- ARHGEF7 (Rho guanine nucleotide exchange factor 7)
- DHRS2 (dehydrogenase/reductase 2)
- UBE4A (ubiquitination factor E4A)
- USPL1 (ubiquitin specific peptidase like 1)
- FBXO16 (F-box protein 16)
- CENPC (centromere protein C)
- CCNL1 (cyclin L1)
- H4C1 (H4 clustered histone 1)
- METTL14 (methyltransferase 14, N6-adenosine-methyltransferase non-catalytic subunit)
- BAIAP3 (BAI1 associated protein 3)
- CTSO (cathepsin O)
- LYSMD1 (LysM domain containing 1)
- AP5Z1 (adaptor related protein complex 5 subunit zeta 1)
- NFX1 (nuclear transcription factor, X-box binding 1)
- MEF2C (myocyte enhancer factor 2C)
- SIRT1 (sirtuin 1)
- SPAG9 (sperm associated antigen 9)
- IKZF2 (IKAROS family zinc finger 2)
- ATAD2B (ATPase family AAA domain containing 2B)
- SENP6 (SUMO specific peptidase 6)
- GCAT (glycine C-acetyltransferase)
- ALK (ALK receptor tyrosine kinase)
- POR (cytochrome p450 oxidoreductase)
- XIRP2 (xin actin binding repeat containing 2)
- ZYX (zyxin)
- NCAPD2 (non-SMC condensin I complex subunit D2)
- SMG6 (SMG6 nonsense mediated mRNA decay factor)
- CELSR1 (cadherin EGF LAG seven-pass G-type receptor 1)
- EEF1A1 (eukaryotic translation elongation factor 1 alpha 1)
- MFSD1 (major facilitator superfamily domain containing 1)
- HMGB1 (high mobility group box 1)
- NLRP4 (NLR family pyrin domain containing 4)
- SLC44A4 (solute carrier family 44 member 4)
- DEFB128 (defensin beta 128)
- NRXN3 (neurexin 3)
- ANKRD66 (ankyrin repeat domain 66)
- LAMP1 (lysosome associated membrane protein 1)
- BABAM1 (BRISC and BRCA1 A complex member 1)
- ARNT2 (aryl hydrocarbon receptor nuclear translocator 2)
- TRAV13-2 (T cell receptor alpha variable 13-2)
- VPS13B (vacuolar protein sorting 13 homolog B)
- EVI2A (ecotropic viral integration site 2A)
- TGFBI (transforming growth factor beta induced)
- ENC1 (ectodermal-neural cortex 1)
- GLTPD2 (glycolipid transfer protein domain containing 2)
- OR6B3 (olfactory receptor family 6 subfamily B member 3)
- TLR10 (toll like receptor 10)
- RGS18 (regulator of G protein signaling 18)
- STX16-NPEPL1 (STX16-NPEPL1 readthrough (NMD candidate))
- KCNJ10 (potassium inwardly rectifying channel subfamily J member 10)
- DLG1 (discs large MAGUK scaffold protein 1)
- DNAJB4 (DnaJ heat shock protein family (Hsp40) member B4)
- GNAS (GNAS complex locus)
- MCC (MCC regulator of Wnt signaling pathway)
- TFAM (transcription factor A, mitochondrial)
- LRIG1 (leucine rich repeats and immunoglobulin like domains 1)
- PGK1 (phosphoglycerate kinase 1)
- SCNM1 (sodium channel modifier 1)
- CPEB1 (cytoplasmic polyadenylation element binding protein 1)
- CCDC198 (coiled-coil domain containing 198)
- DHX34 (DExH-box helicase 34)
- GPR33 (G protein-coupled receptor 33)
- RAP1GDS1 (Rap1 GTPase-GDP dissociation stimulator 1)
- NSUN6 (NOP2/Sun RNA methyltransferase 6)
- GABRA5 (gamma-aminobutyric acid type A receptor subunit alpha5)
- PSMD4 (proteasome 26S subunit ubiquitin receptor, non-ATPase 4)
- CLK4 (CDC like kinase 4)
- INO80B-WBP1 (INO80B-WBP1 readthrough (NMD candidate))
- LDAH (lipid droplet associated hydrolase)
- PNRC1 (proline rich nuclear receptor coactivator 1)
- CAMK2D (calcium/calmodulin dependent protein kinase II delta)
- SH3TC2 (SH3 domain and tetratricopeptide repeats 2)
- CLASP1 (cytoplasmic linker associated protein 1)
- ZC2HC1C (zinc finger C2HC-type containing 1C)
- CDKN2AIP (CDKN2A interacting protein)
- LONP2 (lon peptidase 2, peroxisomal)
- TSHB (thyroid stimulating hormone subunit beta)
- CFTR (CF transmembrane conductance regulator)
- PTK2 (protein tyrosine kinase 2)
- TLR3 (toll like receptor 3)
- SLC7A11 (solute carrier family 7 member 11)
- VMP1 (vacuole membrane protein 1)
- PYM1 (PYM1 exon junction complex associated factor)
- MUC13 (mucin 13, cell surface associated)
- EGFLAM (EGF like, fibronectin type III and laminin G domains)
- RUNX1 (RUNX family transcription factor 1)
- CMC1 (C-X9-C motif containing 1)
- GLRA1 (glycine receptor alpha 1)
- PLCE1 (phospholipase C epsilon 1)
- HTR5A (5-hydroxytryptamine receptor 5A)
- CPXM2 (carboxypeptidase X, M14 family member 2)
- GET4 (guided entry of tail-anchored proteins factor 4)
- FGFR4 (fibroblast growth factor receptor 4)
- CCDC110 (coiled-coil domain containing 110)
- YTHDF2 (YTH N6-methyladenosine RNA binding protein F2)
- BRCA2 (BRCA2 DNA repair associated)
- PDXK (pyridoxal kinase)
- CPNE3 (copine 3)
- DLC1 (DLC1 Rho GTPase activating protein)
- KLF4 (KLF transcription factor 4)
- TNRC6C (trinucleotide repeat containing adaptor 6C)
- BUB1B (BUB1 mitotic checkpoint serine/threonine kinase B)
- WWP1 (WW domain containing E3 ubiquitin protein ligase 1)
- CLEC4A (C-type lectin domain family 4 member A)
- EYS (EGF-like photoreceptor maintenance factor)
- MRPL1 (mitochondrial ribosomal protein L1)
- CRLS1 (cardiolipin synthase 1)
- C1orf74 (chromosome 1 open reading frame 74)
- MYO9A (myosin IXA)
- INO80B (INO80 complex subunit B)
- LY6G5C (lymphocyte antigen 6 family member G5C)
- JUND (JunD proto-oncogene, AP-1 transcription factor subunit)
